renal sodium excretion
Sus scrofa, Gene Ontology annotations

The elimination of sodium ions from peritubular capillaries (or surrounding hemolymph in invertebrates) into the renal tubules to be incorporated subsequently into the urine.

Identifier: GO:0035812
Parent terms: is a renal tubular secretion; part of sodium ion homeostasis
Aspect: biological process
Evidence codes: IEA electronic annotation

Genes annotated directly (1):
- EDNRB (endothelin receptor type B): involved in, IEA
